GO term: symbiont-mediated suppression of host defenses
Species: Candida tropicalis MYA-3404
Database: Gene Ontology annotations
Description: A process in which a symbiont interferes with, inhibits or disrupts the normal execution of host defense(s) by active mechanisms that normally result in the shutting down of a host pathway. The host is defined as the larger of the organisms involved in a symbiotic interaction.
Identifier: GO:0044414
Synonyms: down regulation by symbiont of host defense response; down-regulation by symbiont of host defense response; downregulation by symbiont of host defense response; negative regulation by organism of defense response of other organism involved in symbiotic interaction; negative regulation by symbiont of host defense response; negative regulation of host defenses
Parent terms: is a symbiont-mediated perturbation of host defenses
Child terms with annotated genes: symbiont-mediated suppression of host resistance gene-dependent defense response (4)
Aspect: biological process
Evidence codes: IEA electronic annotation

Genes annotated directly (1):
- HSP70 (Hsp70 family chaperone): acts upstream of or within, IEA

Further genes annotated to more specific terms (4):
SCH9 RCA1 PHO84 NCE103
